# Metachromatic leukodystrophy

Organism: Homo sapiens
Source: Human Protein Atlas

Genes (4):
- ARSB (arylsulfatase B)
- SUMF1 (sulfatase modifying factor 1)
- PSAP (prosaposin)
- ARSA (arylsulfatase A)
